SCAF1
Homo sapiens, Harmonizome dataset Pathway Commons Protein-Protein Interactions

SR-related CTD-associated factor 1.  (NCBI Entrez Gene Database, 58506)

Link: http://www.ncbi.nlm.nih.gov/gene/58506
Set type: interacting protein
Association: protein-protein associations from low-throughput or high-throughput protein-protein interaction data
Measurement: association by data aggregation

Genes (270):
VIM PCED1B JARID2 CHTOP PPIE ERH EXOC6 CLU RPL26 PDE4B MAGOH NLRC4 ILF2 AP4E1 HNRNPM SF3B2 KRT10 CDC40 RANBP2 H2BC7 ELN RFX7 AOAH HNRNPC NCOA3
HNRNPH1 HPX SRSF10 TGM4 CFD SRSF12 GSN SON TRA2B SLC25A5 DMD SETX SLC9A8 MYL4 SF3B1 EFTUD2 SRSF1 CLCA2 SRSF4 ILF3 RTKN2 RPL10 H1-2 RPL17 PF4V1
PDZRN4 CDC5L ZNF232 OR3A2 CABLES1 SRRM1 HP GARIN5B DDX17 OBSL1 FMR1 TIAM1 PALB2 SAA4 PNMA2 CFH KCNMA1 RPL7 RPS3 HSPA1B HNRNPU DDX39B FN1 ST13 PRMT1
CHKB SNRNP40 SCN5A KRT9 KRT6B PRSS3 FGFR1 MYLK3 RPL19 CRB1 DDB1 SLC6A9 RPL28 FASN AHSG DHX8 ITGA2 SRSF2 PGAM5 RPS24 TRAPPC11 SNRPB PYM1 RPL18 IGLC1
ITIH1 CRNKL1 UBQLN4 THRAP3 ZNF292 KIAA0232 TTR RYR2 LAT RBM8A NPHS1 LTBP4 CST3 APOA2 APOA1 SPATA31A7 RPL15 AP1M1 PEG3 CEP44 SNRPD3 SNRNP200 RPL21 SNRNP70 APOC1
GCN1 RPL3 ZC3H14 DCD SLC48A1 TLN2 ADRA1B APOC2 RPL4 H2AC1 ALYREF KRT6A TNS3 PLA2G4F OR8D2 SGO2 ALB SLA2 GRAP2 DERL1 CDCP1 PLAG1 F7 NUP214 HBA2
XAB2 RPL13 RANBP3 GJC2 MAGOHB SERPIND1 ITGB5 MIA2 CDC45 CTR9 DHX15 RPL13A PRPF19 SNW1 APOA4 RPL6 F2 KRT14 IGDCC4 CCDC9 RBM39 GABBR1 DGKG RPS11 FYTTD1
AGA APOE CP IGHG1 DDX3X RNPS1 PLRG1 SF3A1 DDX39A DICER1 SETDB2 OR2T6 TTN CACNA1I CFB SRSF8 YBX1 PHC3 RPS9 H3-4 PAPPA SORBS3 RPL24 CAMTA1 CDH12
SPAST IGLL1 HNRNPF RALY TSC22D1 PNN RPL7A IGKC SERPING1 CWC22 SLC25A13 RPS8 CROT EIF4A3 RPS6 SH3BP5 RPL26L1 ATM RESF1 PDPK1 KRT16 SRSF7 KRT7 AMPD3 H4C6
PPBP KRT5 MATR3 CASC3 SRSF3 BCLAF1 CWC15 ZC3H11A SRRM2 SAP18 SACS SF3B3 UBC PCDH1 SLC1A5 QTRT2 YBX3 ZC3H13 TTPAL APOC3 ACIN1 YTHDC1 LDB3 KRT1 RLF
TRA2A AQR HNRNPH2 GFAP H2AC7 RPL8 RBM22 FGA CNOT1 ARMC2 TUBA1B KRT13 KLK3 PRPF8 GSTP1 SRSF6 BCAS2 PRP4K ICAM4 SRSF9
